Organism: Homo sapiens
Source: Enrichr library DisGeNET
Set type: genes associated with a disease
Resource: https://www.disgenet.org

Genes (15):
- CDX2 (caudal type homeobox 2)
- CEACAM3 (CEA cell adhesion molecule 3)
- CEACAM5 (CEA cell adhesion molecule 5)
- CEACAM7 (CEA cell adhesion molecule 7)
- DOCK1 (dedicator of cytokinesis 1)
- EPCAM (epithelial cell adhesion molecule)
- FLT1 (fms related receptor tyrosine kinase 1)
- FLT4 (fms related receptor tyrosine kinase 4)
- FUT4 (fucosyltransferase 4)
- GJA8 (gap junction protein alpha 8)
- ING1 (inhibitor of growth family member 1)
- LPA (lipoprotein(a))
- MUC2 (mucin 2, oligomeric mucus/gel-forming)
- PSG2 (pregnancy specific beta-1-glycoprotein 2)
- STK11 (serine/threonine kinase 11)

Gene list: Gastrointestinal carcinoma
